Gene set: abnormal mammary gland physiology
Species: Mus musculus (genes given as human orthologs)
Database: Harmonizome dataset MPO Gene-Phenotype Associations
Description: any functional anomaly of the compound, alveolar and apocrine milk-secreting gland that lies within the breast (Mammalian Phenotype Ontology, MP_0001881)
Link: http://www.informatics.jax.org/searches/Phat.cgi?id=MP:0001881
Set type: phenotype
Association: gene-phenotype associations from phenotyping studies of knockout mice
Measurement: association by various assays depending on phenotype

Genes (71):
AGAP2, AREG, ATP7B, B4GALT1, BRCA1, BSX, BTN1A1, CAV1, CCND1, CCNE1, CCR10, CEBPB, CEBPD, CHUK, CSF1, CSN1S1, CSN2, CSN3, DDR1, DGAT1, EGFR, ELF5, ERBB3, FOXB1, GAL,
GHRHR, GJA1, GPAT4, GUSB, HOXC6, HR, ID2, INHBB, JCHAIN, KALRN, KDM4B, LALBA, LEPR, LIF, MED1, MFGE8, MRTFA, NEURL1, NME1, NOS2, OXT, OXTR, PGR, PLG, PLIN2,
PRLR, PTPRF, PXMP2, PYGO2, RB1, ROBO1, RXFP1, SIRT1, SLC30A4, SLC6A3, STAT5A, STAT5B, STAT6, THRSP, TIMP3, TNFRSF11A, TNFSF11, VGF, XDH, XIAP, ZNF613
